Organism: Canis lupus familiaris
Source: Gene Ontology annotations
Aspect: molecular function
Evidence codes: IEA electronic annotation

Genes annotated directly: enables, IEA (5):
GPAM, GNPAT, GPAT4, GPAT3, GPAT2

GO term: glycerol-3-phosphate O-acyltransferase activity
Catalysis of the reaction: an acyl-CoA + sn-glycerol 3-phosphate = a 1-acyl-sn-glycero-3-phosphate + CoA.
Identifier: GO:0004366
Parent terms: is a acyltransferase activity, transferring groups other than amino-acyl groups
